# U4 snRNA 3'-end processing

Organism: Xenopus tropicalis
Source: Gene Ontology annotations
Aspect: biological process
Evidence codes: IBA biological aspect of ancestor

Any process involved in forming the mature 3' end of a U4 snRNA molecule.

Genes annotated directly: involved in, IBA (8):
- exosc6 (exosome component 6)
- exosc9 (exosome component 9)
- exosc4 (exosome component 4)
- exosc2 (exosome component 2)
- exosc5 (exosome component 5)
- exosc8 (exosome component 8)
- exosc7 (exosome component 7)
- exosc3 (exosome component 3)

Identifier: GO:0034475
Synonyms: U4 snRNA 3' end processing
Parent terms: is a snRNA 3'-end processing
